angioedema
Drosophila melanogaster, Alliance of Genome Resources disease annotations

A skin disease characterized by one or more areas of well-demarcated, non-pitting edema of deep subcutaneous tissues.

Identifier: DOID:1558
Synonyms: angioedemas; angioneurotic edema; angioneurotic edemas; angioneurotic oedema; Giant Urticaria; giant urticarias
Parent terms: is a vascular skin disease
Child terms with annotated genes: acquired angioedema (1); hereditary angioedema (5); vibratory urticaria (1)
Evidence codes: IEA electronic annotation

Associated genes (1):
- Spn27A (Serpin 27A): implicated via orthology, IEA based on SERPING1 (Hsa)

Further genes annotated to more specific terms (6):
CG13744 CG41520 CG6225 Cirl Hs3st-B mfr
